Relations of Homo sapiens RAP1GAP in MSigDB transcription factor motif sets, through Pathway Commons

RAP1GAP has its expression controlled by ARNT; ESRRA; ETS2; MAZ; SREBF1.